# negative regulation of microvillus assembly

Organism: Macaca mulatta
Source: Gene Ontology annotations
Aspect: biological process
Evidence codes: IEA electronic annotation

Any process that stops, prevents or reduces the frequency, rate or extent of microvillus assembly.

Genes annotated directly (1):
- RAP1GAP (RAP1 GTPase activating protein): involved in, IEA

Identifier: GO:1903697
Synonyms: down regulation of microvillus assembly; down-regulation of microvillus assembly; downregulation of microvillus assembly
Parent terms: is a regulation of microvillus assembly; is a negative regulation of plasma membrane bounded cell projection assembly
Regulates: negatively regulates microvillus assembly
